histone acetyltransferase complex
Candida tropicalis MYA-3404, Gene Ontology annotations

A protein complex that possesses histone acetyltransferase activity.

Identifier: GO:0000123
Synonyms: histone acetylase complex
Parent terms: is a protein acetyltransferase complex; part of chromatin
Child terms with annotated genes: SAGA-type complex (5); H4 histone acetyltransferase complex (12)
Aspect: cellular component
Evidence codes: IEA electronic annotation

Genes annotated directly (1):
- HAT1 (histone acetyltransferase catalytic subunit): part of, IEA

Further genes annotated to more specific terms (17):
ACT1 ADA2 ARP4 CTRG_02589 CTRG_02827 EAF3 EAF6 EAF7 EPL1 ESA1 GCN5 NBN1 NGG1 SPT3 SWC4 VID21 YAF9
